GO term: RNA 5'-gamma-phosphate methyltransferase activity
Species: Canis lupus familiaris
Database: Gene Ontology annotations
Description: Catalysis of the transfer of a methyl group from S-adenosyl-L-methionine to the 5'-gamma-phosphate in an RNA molecule.
Identifier: GO:1990276
Parent terms: is a O-methyltransferase activity; is a RNA methyltransferase activity; is a S-adenosylmethionine-dependent methyltransferase activity
Aspect: molecular function
Evidence codes: IEA electronic annotation

Genes annotated directly (1):
- MEPCE (methylphosphate capping enzyme): enables, IEA
